Organism: Homo sapiens
Source: Gene Ontology annotations
Aspect: biological process
Evidence codes: IDA direct assay; IEA electronic annotation

Genes annotated directly (1):
- ARX (aristaless related homeobox): involved in, IDA PMID:37883554; IEA

GO term: intestinal type I enteroendocrine cell differentiation
The process in which relatively unspecialized cells acquire specialized structural and/or functional features of an intestinal type I enteroendocrine cell. Intestinal type I enteroendocrine cells are found in the duodenum and jejunum and secrete cholecystokinin.
Identifier: GO:7770022
Synonyms: CCK cell differentiation
Parent terms: is a enteroendocrine cell differentiation; is a intestinal epithelial cell differentiation
